negative regulation of purine nucleotide biosynthetic process (GO:1900372)
Caenorhabditis elegans, WormEnrichr library Coexpression Predicted GO Biological Process 2018

Set type: genes predicted for the term from their co-expression with genes already linked to it

Genes (200):
aat-5, abts-3, ace-2, acr-5, acy-2, aex-3, amt-3, bug-1, cab-1, cal-4, camt-1, ccb-1, cccp-1, cdka-1, ceh-14, ceh-18, ceh-24, cfi-1, cha-1, cho-1, ckk-1, ckr-2, clip-1, cmk-1, cpna-4,
cpna-5, cwp-5, daf-37, daf-4, daf-5, daf-7, dgk-1, dkf-2, dlk-1, dop-1, dop-2, dop-3, dop-5, dop-6, dyn-1, eat-4, eat-6, egl-10, egl-19, egl-2, egl-21, egl-3, egl-36, egl-4, egl-47,
egl-8, F10E7.9, F21D12.3, F54C9.7, flp-1, flp-13, flp-18, flp-7, flp-9, frm-3, gap-1, gar-1, gar-2, gbb-1, gbb-2, gcy-15, gcy-28, glc-3, glr-3, glr-5, gnrr-4, gpa-2, gpa-3, gpa-7, gpcp-1,
grk-2, hda-4, hif-1, ida-1, jnk-1, jph-1, K09E9.4, K11H12.9, kcc-2, kcnl-2, kin-1, kin-2, klu-1, klu-2, kvs-1, lgc-39, lgc-46, lgc-50, lgc-56, lgc-57, lgc-58, lin-14, lin-2, lite-1, lron-14,
M03C11.1, madd-4, madf-9, marc-5, mca-3, mec-1, mec-18, mec-4, mef-2, mgl-2, mgl-3, mod-1, nca-2, ncr-1, ncx-4, nep-2, nhr-6, nkb-1, nlg-1, nlp-14, npr-16, npr-18, npr-27, npr-28, npr-3,
odr-10, odr-3, olrn-1, pck-1, pde-1, pde-3, pde-4, pde-6, pdfr-1, pkc-1, plc-1, ptl-1, ptp-3, qui-1, rab-3, rbf-1, rga-6, rimb-1, saeg-1, sbt-1, scd-2, ser-3, ser-4, slo-1, slo-2,
snet-1, snt-1, snt-3, snt-4, sol-1, sta-1, syd-1, tag-180, tax-6, tbc-16, tbc-8, tmc-1, tom-1, tpa-1, trk-1, trp-1, trp-2, twk-17, twk-39, twk-7, twnk-1, tyra-3, ubc-17, ubc-21, unc-10,
unc-103, unc-104, unc-11, unc-13, unc-14, unc-16, unc-17, unc-18, unc-2, unc-25, unc-31, unc-36, unc-41, unc-43, unc-49, unc-53, unc-58, unc-64, unc-7, unc-73, unc-77, unc-79, unc-80, unc-9, zfh-2
